Abnormal Neocortex Morphology MP:0008547
Mus musculus, Enrichr library MGI Mammalian Phenotype Level 4 2024

Set type: genes associated with a phenotype
Resource: http://www.informatics.jax.org/

Genes (34):
Clcn7, Pomgnt1, Fkrp, Brinp1, Dmrt3, Hnrnpa3, Erbb3, Gmppa, Arx, Foxc1, Lhx2, Aspm, Cdk5rap2, Cadm1, Foxg1, Cux2, Npc1, Arhgap33, Id4, Zbtb18, Pros1, Chd7, Mcph1, Pafah1b1, Esr2,
Wdr62, Tmem94, Ccdc88a, Shtn1, Mks1, Dmrta2, Itpr3, Nfix, Wdfy3
